YD8
Homo sapiens, Harmonizome dataset CCLE Cell Line Gene CNV Profiles

cell line derived from upper_aerodigestive_tract (Cancer Cell Line Encyclopedia)

Set type: cell line
Association: gene-cell line associations by copy number variation of gene across cell lines
Measurement: copy number variation by microarray

High copy number (387):
OVCH1 LOC339593 ZNF37BP LINC00839 LOC441666 SYT10 SETD9 MIER3 CFAP57 TMEM125 ALG10 MIR581 GAPT PLK2 PCDHB9 PCDHB10 PDE4D SHISA3 BEND4 MPL TIE1 DCAF4L1 SLC30A9 TMEM33 MAP3K1
GPBP1 ACTBL2 CFAP144 EBNA1BP2 PPIH CCDC30 P3H1 C1orf50 YBX1 LOC100129924 CLDN19 ZNF691 SVBP ERMAP SLC2A1-DT FST ARL15 BICD1 RESF1 SLC2A1 NDUFS4 TUBB8 CACNA1B RAB3C ANGPTL3
MOCS2 LOC257396 ITGA1 DENND5B FLJ13224 SINHCAF ATG4C USP1 DOCK7 L1TD1 KANK4 TM2D1 ITGA2 IPO8 LINC00941 NFIA TSPAN11 DDX11-AS1 DDX11 CAPRIN2 AQP7P3 GBP3 ZNF684 ACSM2B GBP1
TMEM132D GBP7 GBP2 ANKRD36 GTF2B RBMXL1 KYAT3 PKN2 ERGIC2 FAR2 SMAP2 ZFP69B ZFP69 EXO5 LRRC8C-DT LRRC8C GEMIN8P4 LRRC8D GBP4 COL9A2 ZMPSTE24 TMCO2 GBP5 GBP1P1 GBP6
LRRC8B LOC728323 ZNF326 PPT1 RLF KANK1 ROCK1 CAP1 MFSD2A NOMO2 SLC25A35 RANGRF LINC00324 AURKB LOC644669 CNTROB TRAPPC1 PFAS CTC1 SPDYE4 CCDC42 ALOX12B MIR4314 ALOX15B GUCY2D
HES7 VAMP2 PER1 ALOXE3 SHLD2P1 ARHGEF15 TMEM107 MIR4521 BORCS6 KCNAB3 CHD3 LOC284023 SCARNA21 RNF222 RPL26 KRABD2 LOC100128288 CYB5D1 NAA38 TMEM88 KDM6B CELP SNORA48 SENP3-EIF4A1 EIF4A1
SNORD10 SNORA67 CD68 MPDU1 SOX15 SENP3 TNFSF13 MFSD6L ATP1B2 FGF7P3 ABCC6P1 MYH10 WRAP53 NDEL1 RPL29P2 PIK3R6 SAT2 FXR2 SHBG TNFSF12-TNFSF13 TNFSF12 DERL2 C1QBP NLGN2 SPEM2
SPEM1 POLR2A SLC35G6 CHRNB1 ZBTB4 FGF11 TMEM102 LOC339166 OR1G1 PLSCR3 TMEM256-PLSCR3 TMEM256 TNK1 PIK3R5 SCO1 ADPRM TMEM220 MAGOH2P WSCD1 EFNB3 DHRS7C MIS12 LOC728392 RPAIN PIRT
TMEM238L SLC2A4 CFAP52 NUP88 EIF5A GPS2 NEURL4 ACAP1 YBX2 NTN1 MYH3 MYH4 MYH1 OR1A2 MYH2 OR1D5 MIR4520-1 MIR4520-2 C17orf100 ALOX15P1 SLC13A5 FBXO39 XAF1 DNAH2 RCVRN
TXNDC17 MIR1253 GLP2R ZNF594 SLC52A1 MED31 ACADVL MIR324 CTDNEP1 DVL2 ELP5 CLDN7 PHF23 GABARAP MC5R NLRP1 LOC100130950 SCIMP MYH13 USP6 USP43 LPA ZNF232 ZFP3 MYH8
OR1D2 OR1A1 OR1E2 OR3A2 OR3A1 ASPA OR3A3 SPATA22 OR1E1 OR3A4P HASPIN CEL ITGAE KIAA0753 ALOX12P2 TEKT1 TP53 MIR4526 MIMS1 RNMT INCA1 SPAG7 ENO3 CAMTA2 KIF1C
DLG4 RAP1GAP2 ASGR1 DHX33 PIMREG AIPL1 PITPNM3 CXADRP3 POTEC RABEP1 OR1D4 TRPV3 PAFAH1B1 CLUH CYP4F35P CYB5D2 SLC16A11 CLEC10A MIR5190 MC2R SHANK2-AS1 ARRB2 BHLHE41 PSMB6 PLD2
GLTPD2 MED11 C17orf107 CHRNE STX8 PFN1 RNF167 GP1BA SLC25A11 ANKFY1 EMC6 TAX1BP3 P2RX5 P2RX5-TAX1BP3 SHISA6 METTL16 SGSM2 UBE2G1 LDLRAD4-AS1 GAS7 SHPK LINC00226 ATP2A3 PELP1 CIDEA
MNT TRPV1 ZNF18 TSR1 SNORD91B SNORD91A SRR BACC1 MIR497HG RNASEK-C17orf49 LOC100506713 ALOX12 BCL6B MIR497 RNASEK SLC16A13 MIR195 ASGR2 DNAH9 ZZEF1 VMO1 ZMYND15 CXCL16 MINK1 SMTNL2
ANKRD20A5P P2RX1 TMEM95 KCTD11 CEP76 PTPN2 PSMG2 CTNS C18orf61 CEP192 SEH1L AFG3L2 PRELID3A TUBB6 TM4SF5 SPIRE1 MIR3156-2 RASSF8-AS1 NCBP3 MYBBP1A GGT6 NAPG APCDD1 MPPE1 CAMKK1
COL21A1 ZNF519 MIR744 HMGCLL1 BMP5 RASSF8 SPNS2 MAP2K4 TXNDC2 VAPA CHMP1B IMPA2

Low copy number (385):
STARD4-AS1, KDM3B, TESK2, LOC100288069, CLSTN1, SLC43A3, STIM1, CELA2A, MAGI1-AS1, IL20RA, GMPR, NDFIP2-AS1, RBM26, RBM26-AS1, POU4F1, MYCBP2-AS1, MIR3665, ACOD1, FBXL3, BTF3P11, CLN5, NDFIP2, LINC00331, OBI1, SLAIN1,
BORA, DIS3, ADGRG7, SLITRK1, SLITRK6, KCTD12, UCHL3, LMO7DN, LINC00351, LINC00446, SPRY2, LINC00347, LINC00381, CTAGE11P, MZT1, DAOA-AS1, DAOA, ALLC, PIBF1, KLF5, COMMD6, SCLT1, RNU6-69P, SCEL, EDNRB,
RGS1, OR4F21, LOC153684, LOC100132356, ANXA2R, LINC00348, PAIP1, CCL28, HMGCS1, TMEM267, NIM1K, C5orf34, MYCBP2, TBC1D4, LOC400736, MROH2B, PCDH9-AS3, ATXN8OS, DACH1, ZNF827, MRPS30, LOC648987, SELENOP, NNT, PRAMEF14,
PRAMEF15, PRAMEF9, RIMOC1, FBXO4, ANKRD20A1, ZBTB35, CCDC152, SPATA13, GHR, OXCT1, LINC00550, LMTK1, PCDH9-AS2, SRP19, MAGI1, MED26, REEP5, FGF10, PLCXD3, LOC100134317, LMO7, DNAJC9-AS1, HCN1, LINC00665, JAK1,
FAM131C, SWT1, KBTBD11, LOC286083, C6, CFAP70, KLHL1, MDC1, CNBD1, TUBB, IER3, FLOT1, NRM, PPP1R18, C6orf136, DHX16, ATAT1, CNTNAP3, TDRP, MIR596, CLN8, LRATD1, VARS2, SFTA2, MIR4640,
DDR1, GTF2H4, MUC21, PVT1, FKBPL, ATF6B, TNXA, CYP21A2, CYP21A1P, CELF4, CLCNKB, HLA-E, GNL1, MUCL3, MUC22, HCG27, TCF19, POU5F1, CDSN, C6orf15, ABCF1, PPP1R10, MIR877, HLA-C, PRR3,
MRPS18B, MCCD1, AIF1, NCBP2AS2, NCBP2, PCNX2, LINC00333, SNORD84, ATP6V1G2, NFKBIL1, LST1, LTB, TNF, NCR3, LTA, HLA-DRA, C4B, WHR1, C4B_2, C4A, DXO, MIR1236, PSORS1C2, MICB, PSORS1C1,
FBXO25, TSBP1, CSNK2B, GPANK1, C6orf47, LY6G5B, APOM, MIR4646, LY6G5C, ZNF596, DLGAP2, DDX39B, ATP6V1G2-DDX39B, SNORD117, BTNL2, SNORD48, HSPA1B, NEU1, SNHG32, SNORD52, SKIC2, CFB, C2, EHMT2, SLC44A4,
ZBTB12, NELFE, SAPCD1, VWA7, VARS1, LY6G6F, LY6G6D, DDAH2, CLIC1, ABHD16A, LY6G6E, LY6G6C, MPIG6B, MSH5, MSH5-SAPCD1, TNXB, HLA-L, RPP21, PSORS1C3, C7, ARHGEF10, TRIM40, TRIM10, TRIM15, TRIM26,
HCG23, HLA-B, HSPA1A, HSPA1L, LSM2, KCNK16, RNF5, AGPAT1, EGFL8, PPT2, PPT2-EGFL8, PRRT1, LOC100507547, KCNK17, BAG6, SNORA38, PBX2, GPSM3, AGER, TRIM31, POLR1H, PPP1R11, CLPSL2, DEF6, ZNF76,
FANCE, RPL10A, RPL23AP53, PRRC2A, RNF39, TRIM39-RPP21, TRIM39, PIP, KIFC1, ZBTB9, KIF6, LHFPL5, SRPK1, DAXX, PFDN6, ZBTB22, TAPBP, RGL2, MIR1275, SMIM29, HMGA1, RPS10, RPS10-NUDT3, NUDT3, MIR5690,
ARMC12, KCNK5, TEAD3, SCUBE3, SAYSD1, KLF12, SPDEF, PACSIN1, LINC01016, MLN, LEMD2, WDR46, RPS18, B3GALT4, NOTCH4, UQCC2, PHF1, MIR5004, CUTA, BAK1, LINC00336, GGNBP1, CLPS, SNRPC, TCP11,
CLPSL1, TULP1, PPARD, MAPK13, LOC100131047, BRPF3, COL11A2, RXRB, HLA-DPA1, RING1, HCG25, SLC39A7, MIR219A1, HSD17B8, VPS52, MDGA1, ILRUN, HCG17, HCG18, ITPR3, SYNGAP1, TAF11, BLTP3A, SLC26A8, MAPK14,
CCDC167, RNF8, PIM1, HLA-DMB, GLO1, HLA-DOA, BRD2, ETV7, BNIP5, HLA-DQA2, CMTR1, HSPB7, PPIL1, HLA-DMA, TBC1D22B, TMEM217, HCG22, CDKN1A, RAB44, ZFAND3, SRSF3, PXT1, GRM4, ANKS1A, C6orf89,
STK38, PSMB8, PSMB8-AS1, TAP2, PI16, MIR3925, HLA-J, ERICH1, GLP1R, OR12D2, OR11A1, OR14J1, OR12D3, OR5V1, OR10C1, TRIM27, LOC401242, OR2B3, ZNF311, OR2W1, LOC100129636, MTCH1, DNAH8, OR2J3, EPSTI1,
HLA-DPB1, MIR4462, OR2H1, CCHCR1, PNPLA1, FGD2, GABBR1, HLA-F, UBD, TSPEAR
